Organism: Xenopus laevis
Source: Alliance of Genome Resources disease annotations
Further genes annotated only to more specific terms: 947
Evidence codes: IEA electronic annotation

Associated genes (9):
- acat1.L (acetyl-CoA acetyltransferase 1 L homeolog): implicated via orthology, IEA based on ACAT1 (Hsa)
- acat1.S (acetyl-CoA acetyltransferase 1 S homeolog): implicated via orthology, IEA based on ACAT1 (Hsa)
- mpi.L (mannose phosphate isomerase L homeolog): implicated via orthology, IEA based on MPI (Hsa)
- mpi.S (mannose phosphate isomerase S homeolog): implicated via orthology, IEA based on MPI (Hsa)
- oxct1.L (3-oxoacid CoA-transferase 1 L homeolog): marker via orthology, IEA based on OXCT1 (Hsa)
- oxct1.S (3-oxoacid CoA-transferase 1 S homeolog): marker via orthology, IEA based on OXCT1 (Hsa)
- taldo1.L (transaldolase 1 L homeolog): implicated via orthology, IEA based on TALDO1 (Hsa)
- tpi1.L (triosephosphate isomerase 1 L homeolog): implicated via orthology, IEA based on TPI1 (Hsa)
- tpi1.S (triosephosphate isomerase 1 S homeolog): implicated via orthology, IEA based on TPI1 (Hsa)

Disease: carbohydrate metabolic disorder
An inherited metabolic disorder that affect the catabolism and anabolism of carbohydrates.
Identifier: DOID:2978
Synonyms: carbohydrate metabolism, inborn error; carbohydrate metabolism, inborn errors; disorder of carbohydrate transport and metabolism; inborn carbohydrate metabolism disorder; inborn errors of carbohydrate metabolism
Parent terms: is a inherited metabolic disorder
Child terms with annotated genes: PHGDH deficiency (2); glycogen metabolism disorder (42); Ogden syndrome (2); glycerol kinase deficiency (2); congenital disorder of deglycosylation (3); isolated glycolic aciduria (1); pentosuria (1); D-glyceric aciduria (1); congenital lactase deficiency (1); lactose intolerance (4); mucopolysaccharidosis (17); glucosephosphate dehydrogenase deficiency (8); primary hyperoxaluria (6); glycoproteinosis (7); pyruvate decarboxylase deficiency (10); glucose metabolism disease (749); fructose-1,6-bisphosphatase deficiency (2); congenital disorder of glycosylation (92); multiple carboxylase deficiency (2); Fructose Metabolism, Inborn Errors (5); Pyruvate Metabolism, Inborn Errors (27); Mannosidase Deficiency Diseases (2); galactosemia (5)
